increased susceptibility to prion infection
Mus musculus, Mouse Genome Informatics, Mammalian Phenotype annotations of single-gene genotypes

increased likelihood that an organism will develop ill effects from the small proteinaceous infectious particles which are resistant to inactivation by procedures that modify nucleic acids and which contain an abnormal isoform of a cellular protein that is a major and necessary component

Identifier: MP:0005364
Synonyms: decreased resistance to prion infection; susceptibility to prion infection
Parent terms: is a increased susceptibility to infection; is a abnormal susceptibility to prion infection

Genes whose perturbation gives this phenotype (3):
- Cd40lg (CD40 ligand): Cd40lg<tm1Imx>/Cd40lg<tm1Imx> PMID:15071493
- Pgap4 (post-GPI attachment to proteins GalNAc transferase 4): Pgap4<em1Osbir>/Pgap4<em1Osbir> PMID:35151686
- Prnp (prion protein): Prnp<tm1(PRNP)Tkit>/Prnp<tm1(PRNP)Tkit> PMID:14633630; Prnp<a>/Prnp<a> PMID:2890436; Prnp<tm4(PRNP)Tkit>/Prnp<tm4(PRNP)Tkit> PMID:16480953; 2 more
